Organism: Homo sapiens
Source: Harmonizome dataset GeneRIF Biological Term Annotations
Set type: biological term
Association: gene-biological term associations from literature-supported statements describing functions of genes
Measurement: association by literature curation

Genes (11):
ABCG2, AHI1, CEP290, COL4A5, CST3, HSD11B2, LMX1B, NPHP1, NPHS2, SMARCB1, WT1

Set: extrarenal
